Organism: Candida tropicalis MYA-3404
Source: Gene Ontology annotations
Aspect: molecular function
Evidence codes: IEA electronic annotation

Genes annotated directly (1):
- PDE2: enables, IEA

Further genes annotated to more specific terms (1):
PDE1

GO term: 3',5'-cyclic-nucleotide phosphodiesterase activity
Catalysis of the reaction: a nucleoside 3',5'-cyclic phosphate + H2O = a nucleoside 5'-phosphate.
Identifier: GO:0004114
Synonyms: 3',5' cyclic-nucleotide phosphodiesterase activity
Parent terms: is a cyclic-nucleotide phosphodiesterase activity
Child terms with annotated genes: 3',5'-cyclic-AMP phosphodiesterase activity (2); 3',5'-cyclic-GMP phosphodiesterase activity (1)
